Congenital Adrenal Hyperplasia
Homo sapiens, Enrichr library GeDiPNet 2023

Set type: genes associated with a disease
Resource: http://gedipnet.bicnirrh.res.in/

Genes (22):
CYP11B2, CYP21A2, STAR, CDH23, CYP17A1, AVPR1A, USP8, KCNJ5, PDE11A, CACNA1D, TBC1D24, HSD3B2, HTR4, PDE8B, POR, CYP11B1, AIRE, PRKACA, GML, PRKAR1A, NR3C1, AVPR2
